Relations of Homo sapiens PRR20E in curated interaction databases, through Pathway Commons

PRR20E interacts with ABI2 (BioGRID) [PMID 32296183]; ANKHD1 (BioGRID) [PMID 32296183]; ARID3B (BioGRID) [PMID 33961781]; ARID5A (BioGRID) [PMID 32296183]; ATF2 (BIND) [PMID 15546613]; ATF7IP (IntAct/BioGRID) [PMID 28514442, 33961781]; ATXN1 (BioGRID) [PMID 25416956, 32296183]; BANP (IntAct/BioGRID) [PMID 26871637, 32296183]; BCOR (IntAct/BioGRID) [PMID 28514442]; BEND2 (BioGRID) [PMID 32296183]; BHLHE40 (BioGRID) [PMID 32296183]; BICRAL (BioGRID) [PMID 32296183]; C10orf55 (BioGRID) [PMID 32296183]; C1QBP (IntAct/BioGRID) [PMID 28514442, 33961781]; C1orf94 (BioGRID) [PMID 25416956, 32296183]; C3orf36 (BioGRID) [PMID 32296183]; CABP2 (BioGRID) [PMID 32296183]; CCNK (BioGRID) [PMID 32296183]; CDC37 (BioGRID) [PMID 32296183]; CEBPB (BIND) [PMID 16054042]; CEBPG (BIND) [PMID 16054042]; CELF4 (BioGRID) [PMID 32296183]; CREB1 (IntAct/BioGRID) [PMID 28514442]; DAB1 (BioGRID) [PMID 25416956]; DAZAP2 (BioGRID) [PMID 25416956, 32296183].
PRR20E interacts with DMRT3 (BioGRID) [PMID 32296183]; DVL3 (BioGRID) [PMID 32296183]; E2F1 (BIND) [PMID 11799067]; E2F4 (BIND) [PMID 11799067, 15525513, 15782160]; EIF4ENIF1 (BioGRID) [PMID 32296183]; ESRP1 (BioGRID) [PMID 32296183]; FAM168A (BioGRID) [PMID 25416956, 32296183]; FAM222B (BioGRID) [PMID 32296183]; FAM9A (BioGRID) [PMID 32296183]; FOXH1 (BioGRID) [PMID 32296183]; FOXP3 (IntAct/BioGRID) [PMID 25416956, 25910212, 29892012, 31515488, 32296183]; GATA2 (BioGRID) [PMID 25416956]; GLIS2 (BioGRID) [PMID 32296183]; GTF2A1 (BioGRID) [PMID 32296183]; GTF3C2 (IntAct/BioGRID) [PMID 28514442, 33961781]; HIVEP1 (BioGRID) [PMID 32296183]; HLX (BioGRID) [PMID 32296183]; HYPK (BioGRID) [PMID 32296183]; JUN (BIND) [PMID 15546613]; KRTAP19-1 (BioGRID) [PMID 32296183]; KRTAP19-5 (BioGRID) [PMID 32296183]; LASP1 (BioGRID) [PMID 32296183]; LRIF1 (IntAct/BioGRID) [PMID 28514442, 33961781]; MAGED1 (BioGRID) [PMID 32296183]; MBNL3 (BioGRID) [PMID 32296183].
PRR20E interacts with MYC (BIND) [PMID 15944709]; NAA38 (BioGRID) [PMID 25416956]; NCK2 (BioGRID) [PMID 25416956, 32296183]; NEDD9 (BioGRID) [PMID 25416956]; NFYC (IntAct/BioGRID) [PMID 28514442, 32296183, 33961781]; NOTCH3 (BioGRID) [PMID 32296183]; NRF1 (BIND) [PMID 15525513]; NSUN2 (IntAct/BioGRID) [PMID 28514442]; NTAQ1 (BioGRID) [PMID 32296183]; OXER1 (BioGRID) [PMID 32296183]; PATZ1 (BioGRID) [PMID 32296183]; PCGF6 (BioGRID) [PMID 33961781]; PHF1 (BioGRID) [PMID 32296183]; PITX1 (BioGRID) [PMID 24722188, 32296183]; POGZ (BioGRID) [PMID 25416956, 32296183]; POLR2A (BIND) [PMID 15899964]; POU2F1 (IntAct/BioGRID) [PMID 28514442, 32296183, 33961781]; POU6F2 (BioGRID) [PMID 32296183]; PRR20A (BioGRID) [PMID 32296183]; PRR20B (BioGRID) [PMID 32296183]; PRR20C (BioGRID) [PMID 32296183]; PRR20D (BioGRID) [PMID 32296183]; PRR34 (BioGRID) [PMID 32296183]; PRR35 (BioGRID) [PMID 32296183]; PTTG2 (BioGRID) [PMID 32296183].
PRR20E interacts with RBFOX1 (BioGRID) [PMID 24722188]; RBL2 (BIND) [PMID 15525513]; RBM10 (IntAct/BioGRID) [PMID 26871637]; RBM23 (BioGRID) [PMID 32296183]; RBM42 (BioGRID) [PMID 32296183]; RBPMS (BioGRID) [PMID 25416956, 32296183]; RBPMS2 (BioGRID) [PMID 32296183]; RHOXF2 (BioGRID) [PMID 32296183]; RIPPLY1 (BioGRID) [PMID 32296183]; RNF4 (BioGRID) [PMID 32296183]; ROR2 (BioGRID) [PMID 25416956, 32296183]; SAMD11 (IntAct/BioGRID) [PMID 28514442, 32296183, 33961781]; SELENOV (BioGRID) [PMID 25416956]; SETD5 (IntAct/BioGRID) [PMID 28514442, 33961781]; SH3RF1 (BioGRID) [PMID 32296183]; SIAH1 (IntAct/BioGRID) [PMID 25416956, 28514442, 32296183, 33961781]; SIAH2 (IntAct/BioGRID) [PMID 28514442, 33961781]; SMAP1 (BioGRID) [PMID 32296183]; SNRPB (BioGRID) [PMID 32296183]; SNRPC (BioGRID) [PMID 32296183]; SOX5 (BioGRID) [PMID 25416956]; SP4 (BioGRID) [PMID 25416956, 32296183]; SRPK2 (BioGRID) [PMID 32296183]; TAF1 (BIND) [PMID 15899964]; TBX3 (BioGRID) [PMID 32296183].
PRR20E interacts with TBX6 (BioGRID) [PMID 32296183]; TCF7L2 (BioGRID) [PMID 32296183]; TFG (BioGRID) [PMID 32296183]; THAP1 (BioGRID) [PMID 25416956, 32296183]; TIAL1 (BioGRID) [PMID 32296183]; TLX3 (BioGRID) [PMID 32296183]; TOLLIP (BioGRID) [PMID 25416956, 32296183]; TPRX1 (BioGRID) [PMID 32296183]; TRIM35 (BioGRID) [PMID 32296183]; TRPM3 (BioGRID) [PMID 33961781]; VAC14 (BioGRID) [PMID 25416956, 32296183]; VENTX (BioGRID) [PMID 32296183]; VEZF1 (BioGRID) [PMID 32296183]; VPS37C (BioGRID) [PMID 32296183]; YPEL3 (BioGRID) [PMID 32296183]; YY1AP1 (IntAct/BioGRID) [PMID 28514442, 33961781]; ZBTB32 (BioGRID) [PMID 32296183]; ZC3H10 (BioGRID) [PMID 25416956, 32296183]; ZCCHC14 (BioGRID) [PMID 32296183]; ZNF385C (BioGRID) [PMID 32296183]; ZNF488 (BioGRID) [PMID 25416956]; ZNF593 (IntAct/BioGRID) [PMID 28514442]; ZNF683 (BioGRID) [PMID 32296183].